# cell surface

Organism: Drosophila melanogaster
Source: Gene Ontology annotations
Aspect: cellular component
Evidence codes: EXP inferred from experiment; IBA biological aspect of ancestor; IDA direct assay; IEA electronic annotation; ISS sequence or structural similarity

The external part of the cell wall and/or plasma membrane.

Genes annotated directly (36):
- sli (slit): located in, IDA PMID:15043815; IEA
- wry (weary): located in, IDA PMID:20203305
- GNBP3 (Gram-negative bacteria binding protein 3): located in, IDA PMID:19692333
- dlp (dally-like): is active in, IBA | located in, IDA PMID:15043815
- ihog (interference hedgehog): located in, IDA PMID:20048000
- Ptp69D (Protein tyrosine phosphatase 69D): located in, IDA PMID:21835342
- Mco1 (Multicopper oxidase 1): located in, IDA PMID:22847425
- Ser (Serrate): located in, IDA PMID:20203305; IEA
- Kal1 (Kallmann syndrome 1): is active in, IBA | located in, IDA PMID:17034626
- ed (echinoid): located in, IDA PMID:14627723
- Dtg (Dpp target gene): located in, IDA PMID:19772636
- N (Notch): located in, IDA PMID:14627723; IDA PMID:21771811; IEA
- Lar (Leukocyte-antigen-related-like): located in, IDA PMID:15043815
- foi (fear-of-intimacy): located in, IDA PMID:12702650; IDA PMID:16481356
- CaBP1 (calcium-binding protein 1): located in, EXP PMID:22158613; IEA
- eater (eater): located in, IDA PMID:21613218
- serp (serpentine): located in, IDA PMID:25737451
- wgn (wengen): located in, IDA PMID:12176339
- Wnt4 (Wnt oncogene analog 4): located in, IDA PMID:16369482
- Tl (Toll): located in, IDA (part of mesectoderm; part of stomodeum; part of proctodeum; part of midgut; part of splanchnopleure) PMID:1879347
- Ret (Ret oncogene): located in, IDA PMID:25764303
- boi (brother of ihog): located in, IDA PMID:21098113
- Sulf1 (Sulfated): is active in, IBA | located in, IEA
- Notum (notum): located in, EXP PMID:25731175; IEA
- wg (wingless): located in, IDA PMID:8717036
- lectin-46Ca (lectin-46Ca): located in, IDA PMID:19706411
- dally (division abnormally delayed): is active in, IBA | located in, IDA PMID:17055473
- eys (eyes shut): located in, IDA PMID:17036004
- prtp (pretaporter): located in, EXP PMID:19927123; IEA
- verm (vermiform): located in, IDA PMID:25737451
- jeb (jelly belly): located in, IDA PMID:21835342
- Con (Connectin): located in, IDA PMID:1505024
- ATP6AP2 (ATPase H+ transporting accessory protein 2): located in, IDA PMID:23292348
- plx (pollux): located in, IDA PMID:8654926
- Delta (delta): located in, IDA PMID:14627723; IDA PMID:20203305; IEA
- Hmu (Hemomucin): located in, IDA PMID:8662683

Genes annotated directly: is active in, IBA (15):
mew, ItgaPS5, mys, Nlg4, ItgaPS4, Cals, Nlg2, Nlg3, Itgbn, shf, slow, Nlg1, Sdc, scb, if

Genes annotated directly: located in, ISS (14):
Alp9, CG12780, Alp12, Alp7, Alp6, Alp11, Alp10, GNBP-like3, Alp2, Alp5, phu, Alp4, Alp1, Alp8

Further genes annotated to more specific terms (32):
CAH2 CG12111 CG14499 CG14500 CG14866 CG15358 CG15818 CG43055 CG43797 CG7763 CG8343 Cht2 fs(1)M3 fs(1)N Gfrl knk lectin-21Ca lectin-21Cb lectin-22C lectin-24A lectin-24Db lectin-29Ca lectin-37Da lectin-37Db Lectin-galC1
Mipp1 Mmp2 nw qvr Sfp24F tfc Toll-7

Identifier: GO:0009986
Synonyms: cell associated; cell bound
Parent terms: is a cellular anatomical structure
Child terms with annotated genes: external side of plasma membrane (38)
